Signal peptidase I (lepB)
Therapeutic Target Database, clinical trial target

Gene: lepB
Synonyms: SPase I; Leader peptidase I
Class: Peptidase
EC number: EC 3.4.21.89

Drugs by highest clinical status
Phase 1: RG6319
